# oocyte maturation (GO:0001556)

Organism: Drosophila melanogaster
Source: FlyEnrichr library GO Biological Process GeneRIF Predicted zscore
Set type: genes predicted for the term from their co-expression with genes already linked to it

Genes (16):
- nito (spenito)
- polybromo (polybromo)
- SoYb (Sister of Yb)
- pzg (putzig)
- ago (archipelago)
- Sfmbt (Scm-related gene containing four mbt domains)
- Cul1 (Cullin 1)
- Top2 (Topoisomerase 2)
- Tudor-SN (Tudor staphylococcal nuclease)
- pea (peanuts)
- CoRest (CoRest)
- IKKepsilon (I-kappaB kinase epsilon)
- mbt (mushroom bodies tiny)
- elg1 (enhanced level of genomic instability 1)
- hay (haywire)
- spn-E (spindle E)
